Organism: Homo sapiens
Source: ChEA3 tissue library, other lower GI
Content: genes co-expressed with the factor in samples of this tissue

Co-expressed genes (300):
FLOT1, DNAJB2, TAGLN2, SLC52A2, CNPPD1, CLUH, MYDGF, USP5, CHMP1A, MVP, RER1, CAPN1, ARHGDIA, PITPNM1, ATXN7L3, TPI1, ARPC4, EIF5A, SCAMP2, GUK1, ARF1, APEH, ACTR1B, MGAT1, RBCK1,
FAM50A, MYO1C, SLC35C1, PPP4C, UQCRC1, CFL1, MKNK2, CLIC1, FBXW5, NADK, PSMD2, PFKL, MTCH1, RNF40, SLC35A4, ANXA11, IRAK1, GDI1, FLOT2, FASTK, RETREG2, POR, RANGAP1, PUF60, INTS11,
FRMD8, SLC27A4, TLE5, PPIA, RNF31, DCTN1, SEMA4B, CORO1B, SART1, NCLN, GPAT4, TTLL12, TRABD, UCKL1, ATP6AP1, FKBP8, SMARCD2, CTDSP1, HGS, MYL6, RNF10, SUPT5H, ELOVL1, AP2M1, ALDOA,
PFKP, ATG9A, TMEM259, BTBD6, LZTR1, TMEM129, SPRYD3, LMAN2, UBXN6, RAB5C, PPP2R1A, PYCR2, PPIB, SLC49A3, CYC1, CENPB, LGALS3BP, GPR108, MDH2, OGFR, SLC39A1, RNPEPL1, MAF1, TMEM115, RIC8A,
LSR, PSMD3, DNAJC5, AUP1, GRN, ARPC1B, SELENOO, ENO1, NDUFV1, TKT, DBNL, SBNO2, HLA-A, COASY, PPP1CA, MOB2, CANT1, BAG6, PPP6R1, UBL4A, INF2, CDIPT, MRPS2, PTGES2, CD2BP2,
ZNF768, DUS1L, GNB2, GAS2L1, SDF4, STAT6, NIBAN2, TBC1D10A, GTPBP6, TOM1, BAP1, STRN4, EPHX1, GET4, VARS2, USF2, AP1B1, SF3B2, ABCB8, SARS1, PSMD4, KEAP1, CLCN7, PACSIN2, TMEM250,
RPS6KA4, PSMC5, HPS6, BCAR1, P4HB, ATG13, RTKN, CDK9, CYBC1, UNC45A, RPN1, ULK3, PLIN3, CLDN4, TMBIM1, FLII, NR1H2, TBC1D2, HLA-E, SLC25A28, OAZ1, EIF4H, FBXL6, FTSJ3, ACADVL,
MEPCE, CYTH2, NDUFS2, ABCF3, MUS81, TNIP2, CDC34, RTCB, TCIRG1, SECTM1, RHOC, SRRT, MED16, MED25, COQ8B, SURF1, TUFM, PISD, DVL1, GSDMD, TRMT2A, PSME3, PLP2, TAF1C, SUMF2,
GAPDH, PPP6R2, NSMF, ZGPAT, SPINT1, MFSD12, TICAM1, ACTR1A, CLPTM1, HDAC11, MLX, UBTF, TNIP1, KAT5, ZFTRAF1, TAFAZZIN, ARPC1A, ASCC2, NELFB, TMEM63B, RNF220, DHX16, AP3D1, RAB11FIP3, DNM2,
FBXO31, SORBS3, SLC16A3, BAK1, SHARPIN, CCT7, CCT3, PRKD2, WWP2, PTPN23, GAK, EIF3B, SYVN1, UBE2J2, ACP2, PSMA7, GTF3C5, PYGB, GIPC1, PNPLA6, ARFGAP1, ARAF, TWF2, TRAF7, ZBTB48,
U2AF2, MON1A, TALDO1, CLTB, PRDX5, OTUD5, ENTPD6, CD63, SLC38A10, DYNC2I2, HM13, PTPN18, UBE2M, TCTA, INO80E, CH507-9B2.3, ZNF598, KARS1, TST, RPL7A, MTMR14, ORMDL3, BTBD2, TNS2, ASL,
MYBBP1A, HDAC7, TBC1D9B, SGTA, QARS, MEN1, SLC25A39, PGAP6, PTPA, AP2A2, WBP2, CALM3, STK25, EML3, R3HDM4, RAB40C, CLK2, MBD6, TMCO4, JUP, PFN1, SERPING1, NLRX1, MAN1B1, ZDHHC18

Transcription factor: PREB (prolactin regulatory element binding)
